Organism: Homo sapiens
Source: Probes & Drugs

Targets (7):
- DACA: binding agent
- DACB: binding agent
- DACC: binding agent
- FTSI: binding agent
- MRCA: binding agent
- MRCB: binding agent
- MRDA: binding agent

Compound: PROCAINE BENZYLPENICILLIN
